# positive regulation of metanephric cap mesenchymal cell proliferation

Organism: Homo sapiens
Source: Gene Ontology annotations
Aspect: biological process
Evidence codes: ISS sequence or structural similarity

Any process that increases the frequency, rate, or extent of metanephric cap mesenchymal cell proliferation. Metanephric cap mesenchymal cell proliferation is the multiplication or reproduction of metanephric cap mesenchymal cells, resulting in the expansion of the cell population. A metanephric cap mesenchymal cell is a mesenchymal cell that has condensed with other mesenchymal cells surrounding the ureteric bud tip.

Genes annotated directly (1):
- MYC (MYC proto-oncogene, bHLH transcription factor): involved in, ISS

Identifier: GO:0090096
Parent terms: is a positive regulation of mesenchymal cell proliferation; is a regulation of metanephric cap mesenchymal cell proliferation; is a positive regulation of kidney development; is a positive regulation of cell proliferation involved in kidney development
Regulates: positively regulates metanephric cap mesenchymal cell proliferation involved in metanephros development
